ZNF594 (zinc finger protein 594)
Homo sapiens, ChEA3 tissue library, ovary

Content: genes co-expressed with the factor in samples of this tissue

Co-expressed genes (300):
MTX3, PAXBP1, MSANTD4, CHD9, TAS2R46, RP11-177C12.1, KIAA0753, FER, TTBK2, ZDHHC17, ZFYVE9, TAS2R64P, RAB11FIP2, ANKRD18EP, TMED8, ZMYND11, SLC25A27, CCDC50, RP11-322E11.1, ZNF137P, ICE1, ZNF354C, RP11-686D22.7, RFC1, CLIP4,
RP11-488L18.4, ZNF606, PYGO1, ZNF454, RP11-144O23.8, FAM149B1, USP34, CCDC14, ZNF281, ZKSCAN8, PAWR, CCDC68, POLR2M, ETAA1, TASOR2, ZFP62, RBAK, RP11-298A10.1, POLR3GP1, DNAJC13, EIF4B, CUL3, PAFAH1B1, LATS1, PIBF1,
ATF4P3, RP11-474D14.2, CIMAP2, ZZZ3, ATP11B, ZBTB1, RP11-295P9.13, PRP4K, CDK17, CTC-471F3.5, NEMP2, RABEP1, ADAR, TRIP12, UBXN7, NSD1, SLK, ZNF227, WASHC4, SF3B1, DCLRE1A, SRMP2, HCFC2, TRMT1L, RLIM,
BNIP2, ERLEC1P1, ZNF678, CCNT1, KIF13A, REV3L, RP11-50E11.2, GCNT7, OPA1, RHOT1, ATP2C1, AGFG1, SETX, RHEBP1, ZNF37A, USP46, CD2AP, FBXO28, ZBTB26, RASA2, ZC3H7A, GUF1, RP11-145E5.5, CASP8AP2, KTN1,
CCDC186, WDR35, ZBED6, ZNF418, RP11-678L1.1, REV1, RBL2, AC019185.2, ZUP1, ZNF528, TRIP11, CANX, RP11-39E3.5, RP11-673D15.8, ZNF836, HNRNPA1P53, PTAR1, ZNF214, CDHR3, NSD3, RP11-259P15.4, RP11-379F4.1, ZC3H11A, TNRC6A, MED1,
UBA5, MAP1LC3BP1, TBC1D19, SMARCAD1, WASH4P, RP11-767N6.2, BLTP1, TMED7, RBM12B, U2SURP, OSBPL8, DDX17, PANK3, TTC3, LGALS8, RICTOR, NEMP1, CTC-463N11.1, NUFIP2, PALS1, RP11-27I1.4, ZFP3, CBX5, TMX2P1, AC139103.1,
CFAP97, NOTCH2NLA, USP1, LYPLA2P3, MFF, ELK4, PPP1R12B, CEP295, CAPN7, PHF3, SCAF8, RP11-313J2.1, ZNF182, RP11-299J3.6, ZNF84, INO80, WAPL, CMTR2, DCP2, OTUD3, RAB22A, MIS12, ARHGAP42, DPP8, PARPBP,
FAM9A, DND1, HDAC2, STRN, RP11-342L8.2, BTAF1, ARHGAP29, AFF4, FGFR1OP2, ZBTB34, OR7E13P, MAP4K3, ZNF833P, SUZ12, ZNF572, UBE3A, CLOCK, PHF6, BNIP3P27, AP3B1, SETP5, TAOK1, XXBAC-B562F10.11, CTD-2555K7.3, ZDBF2,
MIOS, ZMYM4, OGT, ZSCAN9, FANCL, PTPRQ, RP11-432B6.1, RP11-478C6.2, RP11-397P13.6, FBXL4, UBFD1, UBE2L2, KRR1, FBXW2, AP000866.1, RP11-758M4.3, NF1, MASTL, ARMH4, NUP153, ZKSCAN8P1, DDX50, HMGXB4, AP1G1, PIK3R4,
FAM199X, MLH3, CTC-512J12.7, CPLANE1, PIK3CA, C3orf49, MYBPC2, TRIM26BP, TRAK2, RP11-278C7.1, PPP4R3A, RIMOC1, FRG1GP, UBE2Q2, NBR1, RP11-1074O12.1, MON2, SUCLG2P4, CHD4, ZNF613, SKIC3, ARHGAP18, ZNF597, PRKAR1A, CHUK,
EDEM3, RP5-1132H15.3, RP3-405J10.5, RP11-56B16.2, MYO9A, RP11-627K11.3, USP40, SLC39A8, RP3-511B24.5, RP11-525E9.1, MTND6P32, MGA, NR1D2, PFN1P2, GCNT1P1, THUMPD1, RBM27, MIB1, TIMM9P2, HIGD1AP9, SUCO, RP11-369G6.2, CTAGE15, UBR3, CIRSR,
AKIRIN1P1, RAVER2, HDAC1P1, DOP1A, RANBP17, AJ239321.3, ARL15, RAC1P5, AHNAK, DYNLT2, PTPN11, MTND3P12, STAG1, ETNK1, XPO1, AC009963.6, MACIR, UBR1, ASH1L, RP11-108M12.2, RP11-707O23.5, N4BP2, SLFN12, ZNF845, ZMYM2
